late larval arrest WBPhenotype:0000056
Caenorhabditis elegans, WormEnrichr library RNAi Phenotypes WormBase 2018

Set type: genes associated with a phenotype

Genes (84):
aagr-3, adk-1, adt-2, brf-1, C27A2.12, cbs-1, D2092.8, dcaf-13, ddx-10, dnj-10, dnj-22, dve-1, epn-1, exos-2, F22E5.11, F22E5.12, F23B12.7, F38H4.4, F54C9.9, F55F10.1, F55F8.3, fath-1, fdx-2, gas-1, gldi-1,
gldi-11, gob-1, gsox-1, H35B03.2, hpo-31, hrpa-1, hsp-90, htz-1, itr-1, K04G7.1, K11H3.2, let-381, let-60, lpd-8, lpd-9, lrp-1, mig-6, mrpl-24, mrpl-36, ncbp-1, ncbp-2, ngp-1, nkb-1, nol-16, nol-53,
ntfc-1, ntl-2.1, pbo-1, pcyt-1, pept-1, pll-1, pmt-1, pro-1, pro-3, pwp-1, pyp-1, R04B5.6, rbd-1, rbm-28, rpl-11.1, rpl-11.2, rpl-22, rps-28, snr-2, spl-1, sre-23, srpa-72, ssb-1, T10B5.3, T23H2.3,
ttc-1, ubc-20, urb-1, Y111B2A.12, Y45F10D.7, Y73B6BL.22, Y95D11A.1, ZC239.3, ZK512.7
